# lateral recess

Organism: Danio rerio
Source: Alliance of Genome Resources curated wild-type expression
Aspect: zebrafish anatomy

Intracranial space formed by confluence of supraorbital, infraorbital, preopercular and temporal sensory canals that forms the lateral protrusion of the third ventricle. See also Di Dario (2004).

Genes expressed here (27):
- hsd3b1 (hydroxy-delta-5-steroid dehydrogenase, 3 beta- and steroid delta-isomerase 1): (Adult, RNA in situ) PMID:29486070
- hsd3b2 (hydroxy-delta-5-steroid dehydrogenase, 3 beta- and steroid delta-isomerase 2): (Adult, RNA in situ) PMID:29486070
- mdka (midkine a): (Adult, RNA in situ) PMID:35204047
- mdkb (midkine b): (Adult, RNA in situ) PMID:35204047
- alpl (alkaline phosphatase, biomineralization associated): (Adult, RNA in situ) PMID:32770041
- cyp11a1.1 (cytochrome P450 family 11 subfamily A member 1, tandem duplicate 1): (Adult, RNA in situ) PMID:29486070
- septin8b (septin 8b): (Adult, RNA in situ) PMID:28414113
- itgav (integrin subunit alpha V): (Larval:Protruding-mouth, RNA in situ) PMID:17626277
- pgr (progesterone receptor): (Adult, immunohistochemistry) PMID:22140581
- septin8a (septin 8a): (Adult, RNA in situ) PMID:28414113
- fdx1b (ferredoxin 1b): (Adult, RNA in situ) PMID:29486070
- slco1c1 (solute carrier organic anion transporter family, member 1C1): (Adult, RNA in situ) PMID:31797746
- hes4 (hes family bHLH transcription factor 4): (Adult, RNA in situ) PMID:21452233
- cyp19a1b (cytochrome P450 family 19 subfamily A member 1b): (Adult, immunohistochemistry) PMID:15803511
- fdx1 (ferredoxin 1): (Adult, RNA in situ) PMID:29486070
- cyp21a2 (cytochrome P450 family 21 subfamily A member 2): (Adult, RNA in situ) PMID:29486070
- hes1 (hes family bHLH transcription factor 1): (Adult, RNA in situ) PMID:21452233
- her15.2 (hairy and enhancer of split-related 15, tandem duplicate 2): (Adult, RNA in situ) PMID:21452233
- rax (retina and anterior neural fold homeobox): (Larval:Day 5, RNA in situ) PMID:28334933; (Hatching:Long-pec, RNA in situ) PMID:28334933; 2 more
- cyp11a1.2 (cytochrome P450 family 11 subfamily A member 1, tandem duplicate 2): (Adult, RNA in situ) PMID:29486070
- cyp17a2 (cytochrome P450, family 17, subfamily A, polypeptide 2): (Adult, RNA in situ) PMID:29486070
- prune2 (prune homolog 2 with BCH domain): (Adult, RNA in situ) PMID:28300657
- mir92b (microRNA 92b): (Larval:Day 5, RNA in situ) PMID:17711588
- her8a (hairy-related 8a): (Adult, RNA in situ) PMID:21452233
- cyp17a1 (cytochrome P450 family 17 subfamily A member 1): (Adult, RNA in situ) PMID:29486070
- cyp11c1 (cytochrome P450, family 11, subfamily C, polypeptide 1): (Adult, RNA in situ) PMID:29486070
- her4.1 (hairy-related 4, tandem duplicate 1): (Adult, RNA in situ) PMID:21452233

Identifier: ZFA:0000231
Synonyms: lateral recess of diencephalic ventricle; lateral recesses; recessus lateralis
Parent terms: is a anatomical entity; is a anatomical space; part of third ventricle
